Signature: Uterine_Luo05_83genes_6Hr
Species: Homo sapiens
Database: GeneSigDB
Description: TABLE 2b. Categorical list of differentially expressed genes in MSMC treated with GnRHa (6h) compared with TGF-  type II receptor antisense-pretreated cells GnRHa 2 h vs. TGF- RII antisense (P < 0.001)
Tissue: Uterine
Study organism: Human
Platform: affy_HG-U95A
Source paper: PMID 15604209, Table2b1

Genes (83):
- LDB1 (LIM domain binding 1)
- ING2 (inhibitor of growth family member 2)
- HSF1 (heat shock transcription factor 1)
- MYO1E (myosin IE)
- NCOR2 (nuclear receptor corepressor 2)
- TYK2 (tyrosine kinase 2)
- PSMC3IP (PSMC3 interacting protein)
- CDH1 (cadherin 1)
- PRR3 (proline rich 3)
- ESS2 (ess-2 spliceosome associated protein)
- CLDN5 (claudin 5)
- HOXD13 (homeobox D13)
- FAM168A (family with sequence similarity 168 member A)
- PNPLA4 (patatin like domain 4, phospholipase and triacylglycerol lipase)
- UQCRQ (ubiquinol-cytochrome c reductase complex III subunit VII)
- NHLH1 (nescient helix-loop-helix 1)
- CASP7 (caspase 7)
- SMAD7 (SMAD family member 7)
- SLC25A14 (solute carrier family 25 member 14)
- PEX7 (peroxisomal biogenesis factor 7)
- ATP6V0C (ATPase H+ transporting V0 subunit c)
- DUSP8 (dual specificity phosphatase 8)
- KEAP1 (kelch like ECH associated protein 1)
- LTB (lymphotoxin beta)
- ETHE1 (ETHE1 persulfide dioxygenase)
- SGK1 (serum/glucocorticoid regulated kinase 1)
- HSP90AB1 (heat shock protein 90 alpha family class B member 1)
- CHST7 (carbohydrate sulfotransferase 7)
- PRR4 (proline rich 4)
- PFDN4 (prefoldin subunit 4)
- PSMA6 (proteasome 20S subunit alpha 6)
- MCM3 (minichromosome maintenance complex component 3)
- TOP3B (DNA topoisomerase III beta)
- QPCT (glutaminyl-peptide cyclotransferase)
- NDUFS2 (NADH:ubiquinone oxidoreductase core subunit S2)
- ORM1 (orosomucoid 1)
- ADM (adrenomedullin)
- TEAD3 (TEA domain transcription factor 3)
- IGSF9B (immunoglobulin superfamily member 9B)
- CRABP1 (cellular retinoic acid binding protein 1)
- PIK3R4 (phosphoinositide-3-kinase regulatory subunit 4)
- PTPRR (protein tyrosine phosphatase receptor type R)
- AP2B1 (adaptor related protein complex 2 subunit beta 1)
- TIMP1 (TIMP metallopeptidase inhibitor 1)
- RAB11A (RAB11A, member RAS oncogene family)
- NDUFS4 (NADH:ubiquinone oxidoreductase subunit S4)
- SEC14L1 (SEC14 like lipid binding 1)
- PNMT (phenylethanolamine N-methyltransferase)
- GIT2 (GIT ArfGAP 2)
- MYH7B (myosin heavy chain 7B)
- POLR2B (RNA polymerase II subunit B)
- RCOR1 (REST corepressor 1)
- MLLT10 (MLLT10 histone lysine methyltransferase DOT1L cofactor)
- CDH13 (cadherin 13)
- RAE1 (ribonucleic acid export 1)
- CCHCR1 (coiled-coil alpha-helical rod protein 1)
- PTPRF (protein tyrosine phosphatase receptor type F)
- TACSTD2 (tumor associated calcium signal transducer 2)
- RBM8A (RNA binding motif protein 8A)
- EN2 (engrailed homeobox 2)
- MTF2 (metal response element binding transcription factor 2)
- PFDN1 (prefoldin subunit 1)
- ERBB3 (erb-b2 receptor tyrosine kinase 3)
- CAMK2B (calcium/calmodulin dependent protein kinase II beta)
- IL2RG (interleukin 2 receptor subunit gamma)
- GREM1 (gremlin 1, DAN family BMP antagonist)
- ATP6V0D1 (ATPase H+ transporting V0 subunit d1)
- CKMT2 (creatine kinase, mitochondrial 2)
- TMED9 (transmembrane p24 trafficking protein 9)
- PICK1 (protein interacting with PRKCA 1)
- CTIF (cap binding complex dependent translation initiation factor)
- ORC1 (origin recognition complex subunit 1)
- MYL6 (myosin light chain 6)
- TRAM2 (translocation associated membrane protein 2)
- MRPL23 (mitochondrial ribosomal protein L23)
- MAPK8 (mitogen-activated protein kinase 8)
- USP24 (ubiquitin specific peptidase 24)
- B3GAT3 (beta-1,3-glucuronyltransferase 3)
- CNOT8 (CCR4-NOT transcription complex subunit 8)
- NUP188 (nucleoporin 188)
- LCAT (lecithin-cholesterol acyltransferase)
- FXYD2 (FXYD domain containing ion transport regulator 2)
- YWHAE (tyrosine 3-monooxygenase/tryptophan 5-monooxygenase activation protein epsilon)
